hyomandibular foramen
Danio rerio, ZFIN single-gene phenotypes, by affected structure or process

Foramen in the hyomandibula that allows passage of the anterior lateral line nerve and the facial nerve (cranial nerve VII). The foramen develop in the hyosymplectic.  The hyomandibular foramen are paired.

Identifier: ZFA:0005629
Synonyms: facial foramen; facial nerve foramen; hyosymplectic foramen
Parent terms: is a foramen
Aspect: zebrafish anatomy

Genes whose perturbation gives this phenotype (1):
- jag1b (jagged canonical Notch ligand 1b): (morphology) jag1b<b1105/b1105> ZDB-PUB-221230-3
